Organism: Homo sapiens
Source: Enrichr library Rummagene kinases
Set type: gene sets mined from supplementary tables of open-access papers
Resource: https://rummagene.com/

Genes (34):
XRCC4 YWHAG TNFRSF14 HOPX SYNPR RNASEH2B NDRG1 DDRGK1 ACOT11 SMAD3 RNF149 ARSA MYH15 PDIK1L PSTPIP1 SH2D4A ACE ANKRD50 KNSTRN C2 ARHGEF26 IQCN TIMM8B SYNPO2 DNAH6
RBBP5 CALHM5 RPS20 LRRC4 SLC44A4 MRPL52 CCDC157 PDE3A RASAL3

Gene set: PMC10290283-biol-2022-0622-sm3.pdf-63-PIM2 PIM2
Study: PMC10290283
